# Tuft cells, Duodenum

Organism: Mus musculus
Source: singleCellBase
Tissue: Duodenum

Markers, PMID 32350281 (3):
Alox5ap, Dclk1, Irag2

Papers: Astrovirus infects actively secreting goblet cells and alters the gut mucus barrier
